Disease: X-linked cone-rod dystrophy 3
Species: Xenopus tropicalis
Database: Alliance of Genome Resources disease annotations
Description: A cone-rod dystrophy that has material basis in mutation in the CACNA1F gene on chromosome Xp11.
Identifier: DOID:0111007
Synonyms: CORDX3
Parent terms: is a cone-rod dystrophy; is a X-linked recessive disease
Evidence codes: IEA electronic annotation

Associated genes (1):
- cacna1f (calcium channel, voltage-dependent, L type, alpha 1F subunit): implicated via orthology, IEA based on CACNA1F (Hsa)
